COLO-792
Homo sapiens, Harmonizome dataset COSMIC Cell Line Gene Mutation Profiles

disease: malignant melanoma (Cell Line Ontology, CLO_0002560)

Set type: cell line
Association: gene-cell line associations by mutation of gene in cell line
Measurement: gene mutation by data aggregation

Genes (2347):
A2M, A2ML1, AAAS, AADACL2, AADAT, ABCA1, ABCA10, ABCA12, ABCA13, ABCA4, ABCA8, ABCB5, ABCC11, ABCC12, ABCC6, ABCC8, ABCC9, ABCF1, ABCG1, ABHD4, ABL1, ACACA, ACACB, ACAD10, ACAD11,
ACADL, ACAN, ACER3, ACOX2, ACOX3, ACOXL, ACP3, ACSF2, ACSM2A, ACSM4, ACSS3, ACTC1, ACTL6B, ACTL9, ACTN2, ACTR10, ADAD2, ADAM19, ADAM28, ADAM30, ADAM32, ADAM7, ADAMDEC1, ADAMTS10, ADAMTS14,
ADAMTS15, ADAMTS20, ADAMTS3, ADAMTSL1, ADAMTSL2, ADAMTSL3, ADAR, ADCY10, ADCY7, ADCY8, ADCYAP1R1, ADGRA2, ADGRB2, ADGRE1, ADGRF4, ADGRF5, ADGRG1, ADGRG6, ADGRL2, ADGRL3, ADGRV1, ADH6, ADORA2A, ADORA2A-AS1, AFAP1,
AFF3, AFM, AFP, AGAP2, AGBL1, AGBL2, AGO2, AGO3, AGPAT3, AGXT2, AHNAK2, AIF1, AIFM1, AK7, AKAP1, AKAP10, AKAP12, AKAP6, AKAP9, AKR1C1, ALDH1L1, ALDH3A1, ALDH3B2, ALDH5A1, ALG12,
ALG9, ALKBH1, ALMS1, ALOX12B, ALOXE3, ALPK1, ALPK2, AMBN, AMBP, AMER3, AMIGO2, AMOTL2, AMPD3, AMY1C, AMY2B, ANGEL1, ANK2, ANK3, ANKEF1, ANKRD24, ANKRD30A, ANKRD30B, ANKRD34A, ANKRD34B, ANKRD52,
ANKS6, ANO2, ANO3, ANO5, ANO6, ANO9, ANXA13, AOX1, AP3B2, AP3D1, AP5Z1, APBB1IP, APBB2, API5, APLP1, APOB, APOBR, APOL6, APRT, AQR, AR, ARAP1, ARAP2, ARFGEF3, ARG2,
ARHGAP12, ARHGAP17, ARHGAP25, ARHGAP29, ARHGAP31, ARHGAP44, ARHGAP5, ARHGAP8, ARHGEF1, ARHGEF10, ARHGEF11, ARHGEF5, ARID1A, ARID2, ARID3C, ARID5B, ARMC6, ARNT2, ARRB1, ART1, ART4, ASB18, ASB2, ASB4, ASB8,
ASCC3, ASCL3, ASIC1, ASL, ASNSD1, ASPM, ASTN1, ASXL2, ASXL3, ATAD3A, ATAD3B, ATCAY, ATF6, ATF6B, ATG9A, ATG9B, ATIC, ATN1, ATP10B, ATP10D, ATP12A, ATP13A1, ATP13A4, ATP13A5, ATP1A3,
ATP2A1, ATP2B2, ATP2B4, ATP5F1A, ATP6V0A2, ATP8A1, ATP8A2, ATP8B3, AVPR1A, AXL, B3GAT1, B4GALNT3, B4GALT6, BAG1, BANK1, BBS12, BBS7, BCHE, BCOR, BIN1, BIN2, BLOC1S5, BLTP3B, BMP2KL, BMP6,
BMPER, BMX, BOLL, BRCA2, BRF1, BRINP2, BRPF3, BRSK1, BRSK2, BTBD6, BTBD7, BTNL9, C1QTNF4, C1R, C2, C2CD3, C4BPA, C5, C6, C7, C9, CA4, CA8, CABP4, CACHD1,
CACNA1A, CACNA1B, CACNA1C, CACNA1D, CACNA1E, CACNA1F, CACNA1I, CACNA2D3, CACNG3, CADM3, CADPS2, CALCR, CALML3, CAMK2B, CAMTA1, CAPN10, CAPN13, CAPSL, CAPZA3, CARD8, CASP12, CASP4, CATSPER4, CATSPERB, CATSPERT,
CBL, CBLC, CBLN3, CBX8, CCDC13, CCDC144CP, CCDC148, CCDC149, CCDC30, CCDC33, CCDC38, CCDC57, CCDC61, CCDC69, CCDC88C, CCDC97, CCM2, CCN1, CCNI, CCNI2, CCNT1, CCR2, CCR4, CD109, CD163,
CD163L1, CD1A, CD200R1, CD209, CD22, CD226, CD5L, CD84, CDC42SE1, CDC6, CDCP1, CDH12, CDH18, CDH23, CDH6, CDH7, CDH9, CDHR2, CDK6, CDSN, CEACAM18, CEACAM21, CELSR3, CENPF, CEP104,
CEP112, CEP128, CEP135, CEP350, CEP83, CEP97, CETP, CFAP46, CFAP52, CFAP65, CFAP70, CFAP74, CFB, CFHR3, CFHR4, CFTR, CGN, CHD5, CHDH, CHI3L1, CHL1, CHMP1A, CHMP7, CHN1, CHP2,
CHRM2, CHRNA9, CHST15, CHST9, CILP, CIMIP2B, CIT, CKAP5, CKB, CLASP1, CLCN4, CLEC10A, CLEC17A, CLEC3B, CLEC4D, CLEC6A, CLINT1, CLMN, CLNK, CLSTN2, CLSTN3, CMAHP, CMYA5, CNGB1, CNOT6,
CNTN3, CNTN4, CNTN5, CNTN6, CNTNAP2, CNTNAP3, CNTNAP4, CNTNAP5, COG6, COL11A2, COL1A2, COL20A1, COL21A1, COL22A1, COL23A1, COL24A1, COL27A1, COL2A1, COL4A2, COL4A4, COL5A1, COL6A2, COL6A5, COL7A1, COL8A2,
COQ7, CORIN, CORO2A, CORO2B, CORO7, COX10, COX11, CPAMD8, CPED1, CPN2, CPNE5, CPNE9, CPQ, CPS1, CPSF1, CPT1C, CPXCR1, CPXM2, CR1, CR1L, CR2, CRACD, CRACR2A, CRAT, CREB3L3,
CREB5, CREBBP, CREG2, CRNN, CROCC, CRTC1, CRYBB3, CRYBG3, CSAD, CSDE1, CSF1, CSF1R, CSF2RB, CSF3, CSMD1, CSMD2, CSMD3, CSNK1A1, CSNK1A1L, CSPG4, CST2, CTAGE1, CTNNA2, CTXN3, CUBN,
CUL4A, CUX2, CX3CR1, CXADR, CYBA, CYBB, CYLC1, CYP11B1, CYP1A1, CYP1A2, CYP21A2, CYP26A1, CYP27A1, CYP27C1, CYP2A7, CYP2B6, CYP2C18, CYP2C19, CYP3A7, CYP4A11, CYP4F3, CYP4X1, CYP8B1, CYTH2, CYTH4,
CYYR1, D2HGDH, DACH2, DACT2, DAGLB, DCAF1, DCAF13, DCAF8, DCC, DCDC1, DCDC2C, DCHS1, DCHS2, DCLRE1B, DCLRE1C, DCUN1D2, DCX, DDHD2, DDX1, DDX24, DDX4, DDX41, DDX46, DDX60L, DEFB104A,
DEFB115, DEFB119, DEGS1, DELE1, DENND2B, DENND2D, DENND6B, DEPDC5, DEPTOR, DEUP1, DGAT2, DGAT2L6, DGKB, DHRS2, DHRS7B, DHRS7C, DHX33, DHX34, DIAPH3, DIO3, DISC1, DKK3, DLEC1, DLG5, DLGAP1,
DLGAP3, DLGAP4, DMAP1, DMBT1, DMGDH, DMPK, DMTN, DMXL1, DNAH10, DNAH11, DNAH14, DNAH17, DNAH2, DNAH3, DNAH5, DNAH6, DNAH7, DNAH8, DNAH9, DNAJB9, DNAJC14, DNAJC16, DNAJC22, DNAJC3, DNAJC7,
DNAJC8, DNALI1, DNER, DNMBP, DNMT3A, DNMT3B, DNTT, DOCK3, DOP1A, DOP1B, DOT1L, DPH2, DPP10, DPPA3, DPPA4, DPRX, DPY19L1, DPYD, DPYS, DPYSL3, DRD3, DROSHA, DSC1, DSC2, DSCAM,
DSCAML1, DSG3, DSP, DTNA, DTX3, DUSP11, DUSP6, DVL1, DVL3, DYNC1H1, DYNLRB1, DYSF, E2F1, E2F3, E2F8, EBF1, ECE1, EFCAB6, EFS, EGFLAM, EGR3, EHBP1, EHD1, EHMT1, EIF2AK1,
EIF2AK2, EIF2B2, ELAPOR1, ELFN2, ELMO1, ELN, EMC1, EMCN, EML2, EML3, EML5, ENAM, ENC1, ENG, ENOX1, ENPP1, ENTHD1, ENTPD8, EP300, EP400, EPB41, EPB41L1, EPB41L3, EPGN, EPHA2,
EPHA3, EPHA6, EPHA8, EPHB2, EPN2, EPRS1, EPS8, EPS8L3, ERBB4, ERC1, ERC2, ERCC6, ERG, ERICH6, ERICH6B, ERN2, ERV3-1, ESF1, ESRRB, ETFDH, ETV3, ETV6, EVI5, EVPL, EXD3,
EXOC2, EXPH5, EZH1, F10, F13B, F2RL1, F8, FAF2, FAIM2, FAM114A2, FAM124A, FAM124B, FAM135B, FAM13A, FAM171B, FAM174A, FAM184A, FAM184B, FAM187A, FAM234B, FAM86B1, FANCA, FANCD2, FARP1, FASN,
FAT2, FAT3, FBH1, FBLN5, FBLN7, FBN2, FBN3, FBXL12, FBXO24, FBXO39, FCAR, FCGBP, FCGR3A, FCN2, FCRL4, FCRL5, FDXACB1, FECH, FER1L6, FGA, FGD2, FGF5, FGFR1, FGFR2, FGFR3,
FGG, FHIP1B, FKBP15, FLG, FLJ22184, FLNA, FLNB, FLRT3, FLT1, FLT4, FMN2, FMNL3, FMO1, FN1, FNBP1, FNDC7, FNTB, FOLH1B, FOXK2, FOXRED1, FPR1, FRAS1, FREM2, FREM3, FRG2C,
FRMD4A, FRS3, FRYL, FSBP, FSD2, FSHR, FSIP2, FSTL5, FTHL17, FUT5, FUT9, FZD10, FZD3, GAB3, GABBR1, GABPA, GABRA1, GABRA3, GABRP, GABRR3, GAD1, GADL1, GAL3ST1, GAL3ST3, GALNS,
GALNT14, GALNT17, GALNT6, GALNTL6, GALR3, GARIN1B, GAS2L3, GAS7, GCG, GCKR, GCM1, GCNT2P1, GDF3, GDPD5, GEM, GHR, GIGYF1, GIMAP6, GIPC2, GJA3, GJB2, GLB1L2, GLDC, GLDN, GLE1,
GLI2, GLP2R, GNA11, GNA12, GNAI2, GNAL, GNAO1, GNAT1, GNAZ, GNB1L, GNE, GNL3L, GOLGA6B, GOLGA6C, GOLGA7B, GOT1L1, GP6, GPATCH2, GPATCH3, GPATCH8, GPCPD1, GPLD1, GPR101, GPR108, GPR141,
GPR149, GPR179, GPR26, GPR65, GPR78, GPR85, GRAMD1A, GRB10, GRB14, GREB1, GRIA2, GRID1, GRID2, GRID2IP, GRIK3, GRIN1, GRIN2A, GRIN2B, GRM5, GRM6, GRM7, GRM8, GRXCR1, GSDMA, GSDMC,
GTF2H4, GTF3C1, GUCY2D, GYG2P1, GZMK, H1-7, H3C13, HACL1, HAS1, HAUS5, HAUS6, HBB, HBG2, HCAR1, HCFC1, HEATR5A, HECW1, HECW2, HEPH, HEPHL1, HEXD, HGF, HHATL, HIPK2, HIVEP1,
HIVEP3, HK1, HLCS, HMCN1, HMG20A, HMSD, HNRNPAB, HNRNPCL1, HOMER2, HORMAD1, HOXA3, HOXA6, HOXB13, HOXD3, HP1BP3, HPS3, HPSE2, HRG, HRNR, HS3ST2, HS3ST6, HSD17B13, HSPA4L, HSPB8, HSPG2,
HTR3C, HTR4, HTRA2, HTT, HUWE1, HYDIN, ICAM2, IDH1, IDUA, IFI27L2, IFI6, IFIH1, IFNGR1, IFNL1, IFNLR1, IFT140, IFT46, IFT56, IGDCC3, IGF2, IGF2BP1, IGFL3, IGFN1, IGLON5, IGSF1,
IGSF10, IGSF11, IGSF9, IGSF9B, IKZF1, IKZF2, IL13RA2, IL18RAP, IL1R1, IL1RAP, IL21R, IL23R, IL2RB, IL33, IL37, IL7R, ILF3, IMMT, INF2, INO80C, INSC, INSIG2, INSR, INSRR, INTS1,
INTS10, INTS7, INTS8, IPO4, IQCF1, IQCF2, IQCH, IQCN, IQGAP1, IQGAP2, IQSEC2, IQUB, IRAG2, IRX1, ISL2, ITGA1, ITGA10, ITGA9, ITGAE, ITGB3, ITIH1, ITIH2, ITIH3, ITIH5, ITLN2,
ITPR1, ITPR2, ITPRID2, ITSN1, IZUMO1R, JADE2, JAKMIP2, JAKMIP3, JMJD1C, JPH2, JPH3, JPT1, KALRN, KANK4, KANSL1, KASH5, KAT6B, KAZN, KBTBD7, KBTBD8, KCNA1, KCNC2, KCNH3, KCNH4, KCNH7,
KCNIP4, KCNJ15, KCNJ3, KCNJ4, KCNK1, KCNK17, KCNK5, KCNMB2, KCNN1, KCNN3, KCNQ1, KCNQ2, KCNQ3, KCNS2, KCNT2, KCNU1, KCTD11, KDM2B, KDM4B, KDM4C, KDM5A, KDR, KEL, KIAA1191, KIAA1210,
KIAA1217, KIAA1549, KIAA1614, KIAA1671, KIAA1958, KIF21B, KIF2B, KIF4B, KIF5A, KIFC3, KIR2DL4, KIR3DL1, KIR3DX1, KIRREL1, KL, KLB, KLC2, KLHDC4, KLHL10, KLHL13, KLHL22, KLHL26, KLHL35, KLK1, KLK12,
KLK15, KLK5, KLRC1, KPNA5, KPNA7, KRT10-AS1, KRT18, KRT2, KRT222, KRT25, KRT3, KRT35, KRT7, KRT73, KRTAP10-5, KRTAP10-9, KRTAP13-3, KRTAP16-1, KSR2, KYNU, L3MBTL1, L3MBTL4, LAMA1, LAMA5, LAMB4,
LAMTOR1, LARGE1, LATS2, LAX1, LBR, LCN1, LCN15, LCP1, LCT, LDAF1, LDB3, LDHA, LEMD1, LENG8, LEUTX, LGALS12, LGALS3, LGALS9C, LGMN, LHFPL4, LIFR, LIG3, LILRA4, LILRB1, LILRB2,
LIPH, LIPI, LIPM, LIPN, LMBRD1, LMLN, LONP1, LONP2, LONRF1, LOXHD1, LPA, LPIN1, LPL, LPO, LPP, LRCH4, LRFN2, LRIG1, LRIT1, LRIT3, LRP1, LRP10, LRP1B, LRP2, LRP5,
LRRC32, LRRC43, LRRC57, LRRC58, LRRC7, LRRIQ3, LRRIQ4, LRRK1, LRRK2, LRRN1, LRRN2, LTBP2, LTN1, LY6G6F, LYN, LYPD3, LYST, MAB21L2, MACC1, MAGEA4, MAGEB2, MAGEC1, MAGEC3, MAN2B2, MANEA,
MAP1A, MAP2K2, MAP3K20, MAP3K21, MAP3K9, MAP7D3, MAP9, MAPK15, MAPK4, MAPKAPK3, MARCO, MASP2, MAST3, MBNL2, MC1R, MCC, MCF2L2, MCHR1, MCM3AP, MCTP2, MDGA1, MDH1B, ME1, MED12L, MED20,
MED24, MED25, MED4, MEFV, MEGF8, MEN1, MEOX2, MERTK, MET, MEX3C, MFAP3, MGAM, MIEF2, MIF4GD, MINAR1, MINDY4, MINK1, MKI67, MLH3, MLLT3, MLXIPL, MMP26, MMRN1, MOGAT2, MOGAT3,
MORF4L1, MPL, MPV17L, MRGPRX4, MRM3, MROH7, MRPL38, MS4A4A, MSH4, MSR1, MTA1, MTCL1, MTFR1, MTOR, MTR, MTTP, MTUS2, MTX2, MUC12, MUC16, MUC17, MUC19, MUC20, MUC3A, MUC3B,
MUC4, MUCL3, MUSK, MX1, MXRA5, MYBL1, MYBPC1, MYBPC2, MYCBP2, MYH1, MYH15, MYH2, MYH3, MYH4, MYH6, MYH7, MYH8, MYLIP, MYLK, MYLK2, MYO15A, MYO16, MYO18B, MYO3B, MYO5B,
MYO5C, MYO7A, MYOCD, MYOM2, MYOM3, MYT1L, N4BP2, N4BP2L1, NAA16, NAA35, NAA60, NAALADL1, NACA, NAMPTP1, NAPRT, NARF, NAV1, NBEA, NBPF10, NBPF7P, NCAM1, NCAN, NCF4, NCK1, NCKAP1L,
NCKAP5, NCKAP5L, NDST3, NDST4, NDUFAF1, NDUFS2, NEB, NEFL, NELL1, NES, NETO1, NEU1, NEU2, NEURL1, NF1, NFASC, NFATC1, NFATC4, NFKBIZ, NGRN, NHERF2, NHS, NICN1, NIPAL3, NKTR,
NLRC3, NLRC4, NLRP10, NLRP11, NLRP13, NLRP14, NLRP2, NLRP3, NLRP4, NLRP7, NME8, NOBOX, NOC2L, NOC4L, NODAL, NOMO3, NOS1, NOTCH2, NOXA1, NPAS2, NPAS4, NPHP3, NPHP4, NPSR1, NPTN,
NPY2R, NRBF2, NRBP2, NRP1, NRSN1, NRSN2, NRXN1, NSMF, NSUN2, NSUN7, NT5C1B, NTRK3, NTSR2, NUAK2, NUCB2, NUP210, NUP210L, NUP214, NUP93, NVL, NYAP2, NYNRIN, OAS3, OASL, OBSCN,
OCM2, ODAD1, ODAD2, ODAD4, OGDHL, OLA1, OLFML1, OLR1, OPCML, OPTC, OR10A3, OR10G2, OR10H2, OR10H3, OR10J1, OR10K2, OR10P1, OR10R2, OR10X1, OR11L1, OR13A1, OR13C2, OR13F1, OR14A2, OR14C36,
OR1A2, OR1B1, OR1L4, OR1L6, OR2A14, OR2A5, OR2AG2, OR2B3, OR2B6, OR2F1, OR2J3, OR2L8, OR2T12, OR2T3, OR2T6, OR2V1, OR2W3, OR2Z1, OR3A2, OR4A15, OR4B1, OR4C46, OR4C5, OR4D11, OR4D9,
OR4K1, OR4K17, OR4N5, OR4P4, OR4S1, OR4S2, OR4X1, OR51B5, OR51I1, OR51I2, OR51L1, OR51S1, OR51T1, OR52A5, OR52E4, OR52E8, OR52I2, OR5B3, OR5D16, OR5H1, OR5H14, OR5L1, OR5V1, OR6B2, OR6C3,
OR6C68, OR6K2, OR6P1, OR6Y1, OR7C2, OR7D4, OR8D4, OR8H1, OR8J3, OR8K3, ORC2, ORC5, ORM2, OSBP, OSBPL1A, OSBPL6, OSBPL7, OTOF, OTOG, OTOGL, OTOL1, OTX2, P2RX2, P2RX3, P2RX7,
P3H2, PABIR2, PABPC4, PACS1, PADI2, PADI3, PAF1, PAH, PAK1IP1, PAK5, PALB2, PALD1, PAN3, PANX2, PAPLN, PAPPA, PAPPA2, PAPSS2, PARP1, PARP15, PARP4, PARP6, PARP9, PATJ, PATL1,
PAWR, PAX2, PAX5, PAX9, PBRM1, PBX4, PBXIP1, PCBD2, PCBP3, PCDH10, PCDH11X, PCDH15, PCDH18, PCDH19, PCDH9, PCDHA1, PCDHA12, PCDHA13, PCDHA2, PCDHA4, PCDHA6, PCDHA7, PCDHAC1, PCDHB1, PCDHB2,
PCDHB3, PCDHB4, PCDHB5, PCDHB6, PCDHGA1, PCDHGA7, PCDHGA9, PCDHGB1, PCDHGB2, PCDHGB7, PCED1B, PCLO, PCMTD1, PCNX3, PCSK1, PCSK6, PDCD6IP, PDE1C, PDE3A, PDE4D, PDE7B, PDP1, PDZK1IP1, PDZRN3, PDZRN4,
PEAR1, PEG3, PER2, PGC, PGK2, PGLYRP3, PGLYRP4, PGM1, PHAX, PHC1P1, PHF12, PHF21A, PHKG2, PI4KA, PID1, PIEZO2, PIF1, PIGQ, PIGZ, PIK3CG, PIK3R5, PJVK, PKD1L2, PKDREJ, PKNOX2,
PKP2, PKP4, PLA2G4F, PLB1, PLCB1, PLCD4, PLCG1, PLCH1, PLCL2, PLCXD3, PLCZ1, PLD5, PLEKHA1, PLEKHG2, PLEKHG5, PLEKHM1, PLEKHM3, PLEKHO2, PLK1, PLK2, PLOD3, PLXDC2, PLXNA1, PLXNA4, PML,
PMPCA, PNMA8A, PNMT, POC5, POFUT3, POLG, POLM, POLR2A, POLR2B, POM121, POM121C, POM121L2, POMGNT1, POMT2, POTEC, POTEF, POTEI, PPARA, PPARD, PPEF2, PPFIA2, PPFIA4, PPIG, PPIL1, PPIL2,
PPIP5K2, PPM1L, PPP1R26, PPP2R1B, PPP2R2C, PPP2R5B, PPP3CA, PPP3CB, PPP4R1L, PPP4R3A, PRAMEF11, PRB4, PRDM2, PRDM7, PREX1, PREX2, PRICKLE1, PRICKLE2, PRKAA2, PRKAB1, PRKCB, PRKCI, PRKCQ, PRKDC, PRLHR,
PROKR1, PROM1, PRPF19, PRPF40A, PRPF6, PRPF8, PRPH, PRPS1L1, PRR12, PRR23A, PRR23B, PRR23C, PRR5-ARHGAP8, PRR5L, PRRC2A, PRRC2B, PRRT2, PRSS16, PRSS2, PRSS3, PRSS35, PRSS50, PRUNE2, PRX, PSD4,
PSG1, PSG2, PSG4, PSG6, PSG9, PSMA8, PSMB9, PSMD13, PSMD2, PSMD4, PSMG4, PTAFR, PTAR1, PTCD3, PTCH1, PTDSS1, PTGFR, PTGIS, PTK2B, PTPN12, PTPN23, PTPRB, PTPRD, PTPRF, PTPRK,
PTPRN2, PTPRO, PTPRT, PTX4, PXDN, PXDNL, PYGL, PYHIN1, PZP, QRFP, QRICH1, QSOX1, RAB11FIP1, RAB11FIP5, RAB19, RAB3IP, RADIL, RAF1, RAI14, RAMP3, RAN, RANGAP1, RAP1GAP2, RAPGEF4, RASGRF1,
RASGRP2, RASL12, RASSF5, RASSF6, RBBP5, RBBP8, RBKS, RBM10, RBM19, RBM44, RBM8A, RBPMS2, RBSN, RC3H1, RCC2, RCN1, RCVRN, RDH8, REG1B, REG4, RELA, RELN, RESP18, REV3L, RFC5,
RFX4, RGL2, RGL3, RGPD3, RGR, RGS22, RHBG, RHOBTB1, RHOV, RIMBP2, RIPK1, RNASE10, RNASE3, RNF10, RNF152, RNF213, RNF220, ROBO1, ROBO2, ROR1, RORB, RP1, RP1L1, RPA3, RPGRIP1,
RPH3A, RPIA, RPL10A, RPL17P39, RPL26, RPL37A, RPL3L, RPRD2, RPS5, RPSA2, RREB1, RRP12, RSPH3, RTEL1, RTL1, RTL9, RTN4RL1, RUFY4, RXFP1, RXRB, RYR1, RYR2, RYR3, S100A7A, S1PR1,
SACK1B, SACK1C, SACS, SAFB, SAGE1, SALL1, SALL3, SALL4, SAMD11, SAMD12, SAMM50, SART3, SASH1, SATB2, SBF1, SBNO2, SCAMP3, SCAND3, SCFD2, SCGB1A1, SCGN, SCLT1, SCLY, SCN10A, SCN11A,
SCN2A, SCN3A, SCN4A, SCN5A, SCN7A, SCN9A, SCNN1G, SCTR, SCUBE1, SCYL2, SDCCAG8, SDK2, SEC14L1, SEC14L4, SEC24B, SEC24C, SELE, SELP, SEMA3F, SEMA3G, SEMA5B, SEMA7A, SEPHS1, SEPTIN10, SEPTIN11,
SEPTIN2, SERPINA1, SERPINA11, SERPINB1, SERPINB11, SERPINB4, SERPINC1, SERPINI2, SETBP1, SETD2, SEZ6L, SEZ6L2, SF3B3, SFXN3, SGCA, SGCG, SGK2, SGK3, SH2D3A, SH2D3C, SH3BP1, SH3GL3, SH3GLB2, SH3RF3, SHANK2,
SHANK2-AS3, SHBG, SHISA3, SHISA4, SHISA9, SHPRH, SHTN1, SI, SIGLEC10, SIGLEC12, SIL1, SIPA1L2, SIPA1L3, SIRPB2, SIRPG, SIVA1, SIX3, SKAP2, SKIC3, SKOR1, SLAMF6, SLC10A2, SLC12A5, SLC13A2, SLC14A1,
SLC14A2, SLC15A1, SLC15A5, SLC16A14, SLC17A3, SLC17A8, SLC1A3, SLC22A10, SLC22A17, SLC22A20P, SLC22A23, SLC22A25, SLC22A6, SLC22A9, SLC25A10, SLC25A33, SLC26A4, SLC28A1, SLC2A10, SLC2A11, SLC30A8, SLC30A9, SLC36A2, SLC36A3, SLC37A1,
SLC38A10, SLC38A4, SLC39A9, SLC41A1, SLC44A3, SLC4A3, SLC4A9, SLC52A3, SLC5A8, SLC6A13, SLC6A16, SLC6A5, SLC71A1, SLC7A2, SLC7A8, SLC7A9, SLC8A1, SLC8A3, SLC9A2, SLC9B2, SLC9C1, SLCO1B3, SLCO2A1, SLCO4C1, SLCO5A1,
SLCO6A1, SLF2, SLFN11, SLFN12, SLFN12L, SLIT2, SLTM, SMARCA2, SMARCD1, SMARCD3, SMC1B, SMOC1, SMOC2, SMYD1, SNAP91, SNCAIP, SND1, SNRPC, SNX31, SOHLH1, SORBS1, SORBS3, SORCS3, SORL1, SOSTDC1,
SOWAHB, SOX9, SP100, SP140L, SPACA1, SPACA4, SPAG9, SPAM1, SPARCL1, SPATA13, SPATA16, SPATA31D1, SPATA31D4, SPATA9, SPATS2L, SPEG, SPG11, SPG7, SPINK5, SPINK7, SPMAP2, SPNS1, SPSB2, SPTB, SPTBN2,
SRCAP, SRD5A1, SRL, SRPK1, SRRM2, SRRM4, SSBP3, SSC4D, ST6GAL2, ST8SIA5, STAB1, STAB2, STAC, STAG1, STARD13, STARD8, STAT6, STC1, STEAP4, STK11IP, STK31, STK36, STOX1, STXBP5, SUPV3L1,
SV2B, SVEP1, SVOPL, SYCP2L, SYCP3, SYNDIG1, SYNDIG1L, SYNE1, SYNPO2, SYNRG, SYT13, SYT16, SYT4, TAF12, TAF15, TAF1L, TAF2, TANC1, TAP2, TARDBP, TAS2R3, TAS2R30, TAS2R40, TAS2R41, TAS2R5,
TBCK, TBK1, TBX18, TBX21, TCEAL3, TCEAL6, TDRD12, TDRD5, TEAD4, TEC, TEKT1, TELO2, TENM2, TENM4, TEP1, TET3, TEX101, TEX13A, TEX13B, TEX14, TEX15, TFB2M, TFE3, TFPI2, TGFBI,
TGM3, TGM4, THAP2, THNSL2, THPO, THRB, THSD7B, TIAM1, TIE1, TIGIT, TIMCC, TIMM17A, TJP3, TLK1, TLL1, TLN1, TLR3, TLR9, TM9SF2, TMC3, TMC5, TMCC3, TMEM130, TMEM132B, TMEM132C,
TMEM132D, TMEM144, TMEM163, TMEM169, TMEM198, TMEM200C, TMEM214, TMEM92, TMPRSS11B, TMPRSS13, TMPRSS5, TNC, TNFAIP6, TNFSF10, TNFSF15, TNIK, TNXB, TOB2, TONSL, TP53BP2, TP63, TPCN2, TPRX1, TPTE, TRAF7,
TRANK1, TRBV25OR9-2, TREM2, TREML2, TRERF1, TRHDE, TRHR, TRIB1, TRIM37, TRIM42, TRIM46, TRIM51, TRIM52, TRIM64C, TRIM66, TRIML2, TRIOBP, TRIP10, TRIP12, TRMT61B, TRPC6, TRPC7, TRPM2, TRPM4, TRPM6,
TRPM7, TRPV2, TRPV6, TRRAP, TSC22D1, TSEN15, TSEN54, TSKS, TSNARE1, TSPOAP1, TSSC4, TTC22, TTC28, TTC33, TTF2, TTLL10, TTN, TUBA3C, TVP23A, TXNDC2, TXNL4A, TXNRD3, TYK2, TYMP, TYR,
U2AF1, UBA1, UBAC1, UBASH3A, UBASH3B, UBE2E1, UBE2V2, UBE3D, UBQLN3, UBR1, UBR3, UBR4, UBR7, UCP2, UGGT2, UGP2, UGT1A6, UGT1A8, UGT1A9, UGT2A1, UGT2B11, UGT2B15, UGT2B4, UGT3A1, UGT3A2,
UMPS, UNC13C, UNC13D, UNC45B, UNC50, UNC5B, UNC79, UNC80, UPF1, UPF2, UQCRC1, UQCRC2, URB1, URB2, USF3, USH2A, USO1, USP19, USP29, USP33, USP39, USP42, USP44, USP5, USP51,
USP53, USP6, USP7, UTP14C, UVRAG, UVSSA, VANGL1, VAV3, VCAN, VCF1, VCX3A, VEGFC, VGLL3, VGLL4, VIPR2, VIRMA, VOPP1, VPS13A, VPS33B, VPS39, VPS4B, VPS52, VSIG10, VTCN1, VWA1,
VWA3B, VWA8, VWDE, VWF, WARS1, WDFY3, WDFY4, WDHD1, WDR33, WDR49, WDR62, WDR76, WDR87, WDR90, WDR93, WFS1, WIPI1, WNK2, WNK4, WNT10A, WNT10B, WNT11, WNT4, WWC1, XDH,
XIRP1, XIRP2, XRCC1, XRCC2, XRCC6, YIPF5, YJU2, YLPM1, YTHDC1, YWHAH, YY1AP1, YY2, ZACN, ZBTB46, ZBTB49, ZBTB9, ZC3H14, ZC3H3, ZCWPW1, ZDBF2, ZDHHC1, ZDHHC2, ZEB1, ZEB2, ZFAND5,
ZFAT, ZFHX4, ZFP57, ZFP64, ZFPM2, ZFX, ZFY, ZIM2, ZIM3, ZMIZ2, ZMYM4, ZMYM6, ZMYND15, ZNF101, ZNF133, ZNF16, ZNF184, ZNF185, ZNF197, ZNF208, ZNF229, ZNF239, ZNF257, ZNF266, ZNF268,
ZNF286A, ZNF304, ZNF318, ZNF354A, ZNF354C, ZNF385D, ZNF391, ZNF395, ZNF414, ZNF415, ZNF423, ZNF441, ZNF443, ZNF444, ZNF461, ZNF462, ZNF468, ZNF474, ZNF479, ZNF483, ZNF484, ZNF516, ZNF527, ZNF532, ZNF534,
ZNF536, ZNF541, ZNF556, ZNF560, ZNF564, ZNF568, ZNF577, ZNF597, ZNF599, ZNF608, ZNF609, ZNF611, ZNF618, ZNF641, ZNF670, ZNF671, ZNF676, ZNF678, ZNF695, ZNF700, ZNF709, ZNF730, ZNF74, ZNF746, ZNF749,
ZNF763, ZNF765, ZNF768, ZNF777, ZNF778, ZNF781, ZNF790, ZNF8, ZNF804A, ZNF814, ZNF844, ZNF850, ZNF879, ZNF99, ZNHIT6, ZP4, ZSCAN5C, ZSWIM8, ZUP1, ZXDC, ZYG11A, ZZEF1
